Organism: Homo sapiens
Source: ChEA3, ARCHS4 co-expression library
Content: the 300 genes whose expression follows the factor's most closely across public RNA-seq samples

Co-expressed genes (300):
RPS15AP38, HES4, SOX3, RPL13, RPL17P25, CRB2, SOX2, SOX1, BOC, SEMA5B, FGFBP3, RACK1, EFS, RPL36AP39, RPL17P37, SOX21, RPL27AP8, RPS15AP11, RPL17, IRX1, RPL36AP43, TTYH1, CENPV, RPS27P14, POU3F3,
RPS3AP42, HES6, RPS15A, PEA15, TMSB15A, FZD3, ZNF618, HNRNPA1P40, RPL26, RPL17P20, TSPAN11, RPL17P1, SIX5, SMOC1, DTX4, RPS15AP40, LENG9, RPRML, RPS29, FEZF2, RPL17P41, RPS27P25, RPL17P26, ZIC1, DALRD3,
RPSAP73, RPS24, RPS27P15, MAB21L3, DDAH2, RPL6, TSPAN18, RPS19, RPS2P35, HSPA4, RPS3AP47, ARMCX7P, RPS16P9, CCDC74A, GJD2, RPL37A, RPL13P, RPS24P17, NUAK2, WNT7B, STAG2, GLI3, RPL37P6, SINHCAFP3, RPS18,
ELFN1, RPL7P19, RPS7P8, RPL35AP21, RPSAP47, MEX3A, RPL13P6, ZSCAN18, MMAB, RPS27P20, RPL38P3, ZIC4, IGF2BP2, RGMA, RPS15AP18, ID4, PSG2, RPS20P24, RPL36A, DYNLT2B, RPL13AP3, NDN, PRDM16, RPL7AP73, RPS10P16,
NPIPA3, RPS8P10, GPM6A, RPSAP74, EEF1A1P41, SAT2, RPL34P26, RPS15AP12, EFNB1, PRRG3, ZNF302, RPL6P30, LHX2, RPL6P21, SALL2, RPL13A, MBL3P, FOXG1, DPYSL4, NPM1P40, RPL13P2, RPS24P18, GTF2IP1, RPL7P27, ANO8,
RPS8, RPL34P1, RPS7P6, NEDD8, ZNF219, NKAIN4, RPS4XP20, NR2F1, HMGB3P30, BNIP3P1, RPL36AP10, RPL17P44, RPS15AP17, MAGED4, RPS23P2, DRD4, RPS10, TXNL4A, RPS25, RPL13AP, RPL34P34, RPL37P2, RPL7P55, RPL13AP2, DTX3,
FAM171A2, NPAS3, ZNF579, RPS11, MACROH2A2, RPS15AP24, CNTFR, RPS8P3, RPL6P25, GDF11, ZNF48, RPL3P4, PPDPF, RPS15, NAT14, COPS9, RPS24P13, CDH4, SNRPFP1, CTXN1, RPS23P5, RPL37P25, RPL36AP51, KIRREL2, RPL27AP5,
ILDR2, CCDC34, RPS23P1, SOX12, MTND3P25, CHCHD6, RPS4XP23, FABP7, RPLP0P2, CDH20, BTBD17, RGS20, RPS18P12, HMGB1P5, RPS10P5, H3P36, ATP5MC2, RPL21P13, SPINK9, DLK1, RPL5P22, AUTS2, RPL21P4, RPL7AP33, RPS24P6,
HTATSF1P1, ECI1, RPL21P106, RPSAP69, VPS37D, ARVCF, RPSAP20, SLC2A4, IL17RD, RPL5P17, PHF21B, OR9Q1, METRN, RPSAP11, HES1, RPL13AP7, NCKAP5, PTF1A, RPL38, ARL3, RPL17P51, RPL36AP26, NFATC4, RPL7AP57, GAREM2,
CSRP2, ZNF775, GBX2, NSUN5P2, RPL17P22, IGDCC3, RPL7P8, TOX3, DYNC2I1, MAGED4B, CENPF, GMPSP1, SAPCD1, EEF1GP4, RNFT2, REC8, POU3F2, RPL17P17, NME4, GPR173, CCNB1IP1, RPS13, ABAT, RPL35P3, BTBD7P1,
H3P6, MAP6, EMX2, MIDN, EEF1A1P34, RPL21P42, EN2, RPL26P3, RPS15AP27, MTCO2P2, RPL31P56, PAX6, RFX4, PI4KAP2, RNF122, KLHDC8A, RND2, RPSAP61, IRX5, ENKD1, RPSAP8, RPL36AP55, SOX9, RPL36AP13, RPL13AP20,
PTN, EEF1B2P6, LSM2, RPS2P48, EPHB2, NTRK2, RPL21P40, RPL5P6, DRAXIN, TUBAP2, BCL2L2-PABPN1, RPS15AP1, H3-3A, HMGCS1, RTN4R, FAM181B, RPL32, SALL3, RPL10AP3, TRIM45, RIC8B, RPL37AP8, RPL5P12, DCLK2, RPL21

Transcription factor: HES5 (hes family bHLH transcription factor 5)
